# fatty acid alpha-oxidation

Organism: Aspergillus nidulans FGSC A4
Source: Gene Ontology annotations
Aspect: biological process
Evidence codes: IBA biological aspect of ancestor; IEA electronic annotation

A metabolic pathway by which 3-methyl branched fatty acids are degraded. These compounds are not degraded by the normal peroxisomal beta-oxidation pathway, because the 3-methyl blocks the dehydrogenation of the hydroxyl group by hydroxyacyl-CoA dehydrogenase. The 3-methyl branched fatty acid is converted in several steps to pristenic acid, which can then feed into the beta-oxidative pathway.

Genes annotated directly (2):
- ANIA_06051 (phytanoyl-CoA dioxygenase family protein): involved in, IEA
- ANIA_10214 (indolepyruvate decarboxylase family protein): involved in, IBA

Identifier: GO:0001561
Parent terms: is a fatty acid catabolic process; is a fatty acid oxidation
